Rostral pretectum, Brain
Mus musculus, singleCellBase

Papers: Defining developmental diversification of diencephalon neurons through single cell gene expression profiling
Tissue: Brain

Markers, PMID 30872278 (6):
Bhlhe23, C1ql2, Ebf3, Irx2, Islr2, Lmo3

Markers, PMID 30872278 (34):
2310009B15Rik, Akr1b1, Anp32b, Barhl2, Ccnd1, Cd24a, Cdca7, Cenpw, Dctpp1, Dek, Dnajc9, Dut, Fabp5, Fgf15, Fkbp4, Flrt, Igfbpl1, Macrod2, Mcm5, Nasp, Neurog1, Neurog2, Olig3, Pclaf, Pcna,
Pdlim1, Prim1, Ptn, Rfc4, Rrm2, Rspo1, Rspo3, Shox2, Tmsb4x
